PMC9811786-13148 2022 1394 MOESM17 ESM.xlsx-SKI-Stress CpG Gene SKI
Homo sapiens, Enrichr library Rummagene transcription factors

Study: PMC9811786
Set type: gene sets mined from supplementary tables of open-access papers
Resource: https://rummagene.com/

Genes (22):
ADCYAP1, BEGAIN, BRSK2, C1QTNF2, CHID1, CHMP6, CTNNA3, DOK5, EPB41L1, FEZ1, FKBP5, GCLC, JAZF1, KITLG, MCEE, MPPE1, PARD3, PLA2R1, SNX15, SYT1, USP49, ZNF2
